Gene set: vasoactive
Species: Homo sapiens
Database: Harmonizome dataset GeneRIF Biological Term Annotations
Set type: biological term
Association: gene-biological term associations from literature-supported statements describing functions of genes
Measurement: association by literature curation

Genes (41):
ACE2, ADCYAP1, ADM, AGT, ALOX15, AOC3, BAD, CALB2, EDN1, EGF, FLT1, FOS, GABRA1, GAL, GLP2R, GRIN3A, IKZF1, KCNMA1, KITLG, MAS1, MB, MYCN, NPY, NTS, OPRL1,
PTGS2, RGS2, SERPING1, TAC1, TAC3, TGFB1, TGM2, TLR4, TNF, TRPM7, UTS2R, VASP, VEGFA, VIP, VIPR1, VIPR2
